Organism: Homo sapiens
Source: ChEA3 tissue library, liver
Content: genes co-expressed with the factor in samples of this tissue

Co-expressed genes (300):
EDA2R, NAP1L4P1, ZNF419, SLC25A36, COL4A5, MOSPD1, SPART, ZNF614, MAGED4B, ZNF211, FAR1, ZNF202, ZSCAN4, IGF2BP2, TCEAL9, NRDC, UBE2Q2, MAGED1, SLC9A6, ZDHHC7, POLR2B, ZNF607, ZNF223, CLDN18, RBPJ,
ZNF558, CNOT11, COL4A6, ZNF222, ZNF432, ANAPC4, TBC1D3K, HSPA5, IST1, PRPF39, SNX32, TCP1, ZNF761, OFD1, C10orf88, PGBD1, MANBA, MIS12, EXOC1, GAS2L1P2, FAM219B, ZBED8L, DDOST, ZNF304, CNKSR1,
IFRD1, S100A13, HSP90B1, NSMAF, DOCK3, CNEP1R1, VN1R51P, DDIT3, DUSP13B, STK26, LHFPL2, IQCB1, SLC7A6OS, RBM39, RCBTB1, ZIK1, NCBP2, PDIA6, GNB3, PRSS46P, RP11-420K14.1, DDX52, TMEM50B, TRNP1, PHF23,
ZSWIM3, ZNF204P, STK39, TSPYL2, ZNF416, ACTR8, FKBP10, TDG, DHX32, SPINK1, ZBTB40, ZUP1, CAPRIN2, PLEKHH1, SEC31A, FLRT3, KRTDAP, ZNF195, FAF2, DNAJB11, ZRANB3, PDIA3, TMEM164, PAPSS1, ZNF671,
BFAR, SLC1A3, ARMCX3, HNRNPA1P27, ZNF165, OSBPL2, CXCL17, PGF, ZSCAN20, TCEAL8, SF3B1, CRELD1, ZNF177, HSF2, CTD-2331H12.5, ALDH18A1, ZNF263, AC003682.17, TNFRSF10B, RFX6, LCN9, SEC11A, RADX, ZSCAN12P1, SUCO,
CCNJ, AC226119.4, RNF8, MORF4L2, ZNF549, RPN2, OGFOD1, GALNT7, SLC39A10, MIA-RAB4B, VN1R81P, MANF, GOLT1B, ZNF160, STT3A, MORF4L1, HMGN1, RAB9A, POLI, TMED9, PDIA4, IGF2BP3, SLC7A6, ZNF256, FIP1L1,
NPEPPS, SPINT1, EPCAM, ZNF518B, ZNF354A, MS4A18, GOLGA8A, VPS33B, ZNF841, RAB3GAP1, BEX4, NT5C2, CTD-2503O16.1, CCT6A, ZNF14, CENPQ, ZNF391, DRAXINP1, SLC39A7, PLXNA3, USP32P3, AC013268.3, AFP, TPM3P6, OTX2,
HERPUD1, MAP4K5, SMARCA1, AEN, C1orf52, CLHC1, KDM1A, TOE1, JPT2, RP5-981L23.2, MAGED2, CBX3, ZBTB9, SMS, RP11-599B13.9, ERI1, KCND1, FLRT2, CDRT4, TMEM87B, RPRM, HNRNPA1P64, ZNF20, CDK7, MFGE8,
ARF4, ZNF827, GGTLC5P, CAPZA1, ZKSCAN5, TAS2R5, ZSCAN12, MMS19, EXOSC10, OTUD3, LGI4, TOP3B, KDM5B, HDAC2, WSB1, PPEF1, KMT5A, GPBP1, BRICD5, TMED3, TIGD6, AP1G2, SCMH1, ZNF711, TMEM216,
MSTO2P, GLMN, GJA1, ZNF224, CAPN2, ESRP1, DEF8, FYRD1, HYOU1, PAPOLA, PHKA1, APOOP4, IL37, TPD52L2, BTG3, ZBTB34, MTMR2, SPATS2, CCDC93, ALOX15B, OR8Q1P, MYRFL, MAP3K15, BCORL1, TMEM243,
GGT3P, LAMTOR3, ZNF613, ADPGK, ZNF415, GTF2IP4, PKDCC, DDB1, RP11-642E20.3, CATSPERH, SLC9A7, ZNF215, CKAP4, FAM9A, CHST10, ELP1, IGF2BP1, C18orf54, ATP6V1E1, PABIR2, CASK, OOSP2, CENPT, TOP6BL, HNRNPC,
KCTD7, NECAB1, RCN2, OVOL2, GULP1, PLAG1, ZFP28, ZNF286A, ZNF738, ZMYM3, BBS7, UBFD1, MACIR, IKBIP, MSTO1, PRDX4, RHOC, LAMA1, ADAM17, DPY19L3, ZSCAN25, ZC3H7A, ANKMY2, OVOL1, IWS1

Transcription factor: ZNF547 (zinc finger protein 547)
